Organism: Homo sapiens
Source: Harmonizome dataset DisGeNET Gene-Disease Associations
Set type: disease
Association: gene-disease associations curated from genetic association studies
Measurement: genetic association by data aggregation from genome-wide association and other genetic association studies

Genes (657):
ABCA4, ACAN, ACE, ACHE, ACOT7, ACSL4, ACTB, ACTBL2, ACTG1, ACTG2, ACTN3, ACVR2B, ADAMTS5, ADCY1, ADCY8, ADGRE1, ADIPOQ, ADM, ADRB2, AFDN, AGER, AGL, AGT, AGTR1, AHCY,
AHSA1, AIMP2, AKT1, ALPP, ANGPT1, ANKRD2, ANO1, ANO10, ANO5, ANO6, ANPEP, ANXA1, ANXA13, ANXA2, ANXA5, ANXA6, APC, APP, APRT, AQP1, AQP4, AR, ASH1L, ASRGL1, ATAD1,
ATP2A2, ATRNL1, B3GALNT2, B3GNT1, B3GNT2, B4GALNT2, BAG3, BANF1, BCHE, BCL2, BCL2L2-PABPN1, BCLAF1, BEST1, BGLAP, BGN, BIRC2, BMAL1, BMI1, BMP4, BRCA1, BRCA2, BRD2, BUB1, BUB1B, BUB3,
C1QBP, CA3, CAPN1, CAPN2, CAPN3, CAPNS1, CARM1, CASP3, CASP4, CASQ1, CAV2, CAV3, CAVIN1, CBLL2, CCDC6, CCL2, CCL20, CCL27, CCL28, CCN2, CCNA1, CCR2, CCR5, CD38, CD4,
CD40, CD44, CD46, CD68, CDC27, CDKN1A, CDKN1C, CDKN3, CEACAM1, CELF1, CEP57, CFTR, CHAF1A, CHAF1B, CHI3L1, CHKA, CHKB, CIMAP2, CLK1, CMYA5, CNBP, CNOT7, CNOT8, CNR1, COASY,
COL12A1, COL22A1, COL3A1, COL4A1, COL6A1, COL6A2, COL6A3, COMMD3-BMI1, CORO1A, COX8A, CREBBP, CRK, CRPPA, CRYAB, CRYM, CSF3, CSPG4, CTCF, CTNNB1, CTSB, CTSC, CTSL, CTSS, CUX1, CXCL11,
CXCL13, CYBB, DAG1, DCN, DCTN1, DCTN3, DENR, DES, DHFR, DLG4, DMD, DMPK, DNAH8, DNAJA1, DNAJB2, DNAJB6, DNMT3B, DOCK1, DOK7, DPEP1, DPM1, DPM2, DPM3, DPP4, DTNA,
DTNB, DTNBP1, DUSP10, DUSP6, DUX4, DYNLT3, DYSF, E2F1, EFEMP2, EGFLAM, EIF3K, EIF4E, ELAVL2, ELN, ELP1, EMD, ENO1, EP300, ERBB2, ERG, ESR2, ETFA, EWSR1, EZH2, F8,
F9, FABP5, FAM111B, FAM168B, FAT1, FBXW7, FGF1, FGF2, FGF21, FHL1, FHL5, FKBP1A, FKRP, FKTN, FLNA, FLNB, FLNC, FMR1, FN1, FOSL1, FRG1, FRG2, FSD1, FSD1L, FST,
FXR1, G3BP1, G6PD, GABPA, GCA, GCG, GDNF, GEM, GH1, GJA1, GJB1, GJB2, GJB6, GK, GLB1, GLP1R, GMPPB, GOLGB1, GORASP1, GOSR2, GPC1, GPT, GPX3, GRAP2, GSTT2,
H4C1, H4C11, H4C12, H4C13, H4C14, H4C15, H4C16, H4C2, H4C3, H4C4, H4C5, H4C6, H4C8, H4C9, HAMP, HAP1, HCFC1, HDAC9, HECW1, HECW2, HIF1A, HIVEP1, HJV, HLA-A, HLA-B,
HLA-C, HLA-DQA1, HLA-DRB1, HLA-E, HMGCR, HMOX1, HNRNPA1, HNRNPA2B1, HP, HPGDS, HPRT1, HPX, HSPA1B, HSPA4, HSPA8, HSPB8, HSPG2, IDH2, IDO1, IFNA1, IFNA13, IFNG, IGF1, IGF2R, IL10,
IL17A, IL1B, IL2, IL21, IL2RB, IL33R, IL4, IL6, IMPA1, INPP5B, INPP5K, INSR, IRF1, IRF2, ISL1, ITGA4, ITGA5, ITGA6, ITGA7, ITGB6, ITPR1, ITPR3, JAG1, KDM6B, KDR,
KIDINS220, KIF7, KITLG, KL, KLF15, KRT14, LAMA1, LAMA2, LAMB2, LARGE1, LARGE2, LCN2, LDB3, LEMD2, LEMD3, LEP, LGALS1, LGALS3, LIF, LIMS2, LIPG, LMNA, LMNB1, LMNB2, LMO7,
LOC101060233, LPA, LRP12, LRP2BP, LRPAP1, LRRC7, LTBP3, LTBP4, LUM, MAGEB16, MAOA, MAOB, MAP2K6, MAP3K5, MAPK1, MAPK14, MAS1, MATR3, MB, MBD3L1, MBL2, MCL1, MCOLN1, MFAP1, MGAM,
MIF, MLF1, MMD, MMEL1, MMP1, MMP10, MMP2, MMP7, MMP8, MMP9, MOK, MPZ, MRC1, MSC, MSN, MSTN, MSTO1, MUC1, MUL1, MYC, MYCL, MYD88, MYF5, MYH7, MYOD1,
MYOF, MYOT, NAT10, NAT9, NCAM1, NEB, NF2, NFE2L2, NFKB1, NGF, NLN, NLRP3, NOG, NOS1, NOS2, NOTCH1, NPC1, NPPA, NR0B1, NR3C1, NR3C2, NRL, OBSCN, OPN1LW, OPN1MW,
OPN1MW2, OPTN, ORAI1, OTC, P2RX4, P2RX7, PABPC1, PABPN1, PAG1, PAH, PAMR1, PANX1, PANX3, PARP1, PARVB, PAX3, PAX7, PCBP4, PCNT, PCSK9, PDE4A, PDE5A, PDGFRA, PDLIM3, PEG3,
PHGDH, PIEZO2, PIK3C2A, PITPNA, PITX1, PITX2, PKD1, PKN1, PLA1A, PLAAT4, PLAT, PLAU, PLEC, PLN, PLXNB1, PMM2, PMP22, PNKP, PNN, POGLUT1, POLDIP2, POMGNT1, POMGNT2, POMK, POMT1,
POMT2, POPDC1, POSTN, POTEM, PPARD, PPARGC1A, PPIA, PPID, PPIF, PRG2, PRIMA1, PRKAA1, PRKAA2, PRKAB1, PRKCA, PRKCB, PRKCQ, PRKN, PROM1, PRPF6, PRRT2, PSAT1, PSD4, PTCH1, PTH,
PTPN1, PTRH2, PYROXD1, RAB40AL, RAB40C, RAG1, RAG2, RBFOX1, RBM45, RELA, REN, RET, RGCC, RGS12, RGS6, RIF1, RMDN1, RMDN2, RMDN3, RNF19A, RNF213, ROS1, RTN1, RTN4, RUNX1T1,
RXYLT1, RYR1, S100B, SACS, SAT2, SCAF1, SDC2, SDC3, SEA, SELENON, SELENOP, SEPTIN1, SERPINA3, SERPINE1, SETD7, SGCA, SGCB, SGCD, SGCE, SGCG, SGSM3, SHKBP1, SHOX, SI, SIDT2,
SIL1, SIRT1, SIRT2, SKP1, SLC25A4, SLC38A2, SLC3A1, SLMAP, SLN, SLPI, SMAD3, SMCHD1, SMN1, SMN2, SNTA1, SNTB1, SNTG1, SOAT1, SOD1, SOX9, SPECC1, SPN, SPP1, SREBF1, SRY,
SSPN, ST14, ST3GAL4, ST8SIA4, STAT5A, STIM1, STRN4, SUMF2, SUN1, SUN2, SYBU, SYNE1, SYNE2, SYNJ1, SYNJ2, SYNM, SYT1, TACR2, TARDBP, TAS2R38, TBCE, TCAP, TERF1, TERT, TGFA,
TGFB1, TGFB2, TGFBR2, TGM2, THBS1, THBS4, TIMP1, TIMP2, TIMP3, TIMP4, TIPE2, TLR4, TLR7, TM7SF2, TMEM201, TMEM43, TNC, TNF, TNFRSF11A, TNFRSF11B, TNFSF11, TNNI3, TNNT3, TNPO3, TOR1A,
TOR1AIP1, TP53, TPH2, TPPP3, TRAF3, TRAPPC11, TRAT1, TRIM32, TRIM63, TRIM72, TRIP13, TRIP4, TRPV2, TTN, TUBB6, UTRN, VCAM1, VCAN, VCL, VCP, VDAC3, VDR, VEGFA, VIM, WNK1,
WNT7A, WWP1, XYLT1, YTHDC1, ZCCHC17, ZFYVE9, ZMPSTE24

Gene set: Muscular Dystrophy
A myopathy is characterized by progressive skeletal muscle weakness degeneration. (Human Disease Ontology, DOID_9884)
Link: https://www.disgenet.org/browser/0/1/0/C0686353
